calcium-mediated signaling (GO:0019722)
Homo sapiens, miEAA, GO Annotations indirect mature

microRNAs (796):
hsa-let-7a-5p, hsa-let-7b-5p, hsa-let-7c-5p, hsa-let-7d-5p, hsa-let-7e-5p, hsa-let-7f-5p, hsa-let-7g-5p, hsa-let-7i-5p, hsa-miR-1-3p, hsa-miR-100-3p, hsa-miR-100-5p, hsa-miR-103a-2-5p, hsa-miR-103a-3p, hsa-miR-106a-3p, hsa-miR-106a-5p, hsa-miR-106b-5p, hsa-miR-10a-5p, hsa-miR-10b-5p, hsa-miR-1178-5p, hsa-miR-1182, hsa-miR-1183, hsa-miR-1200, hsa-miR-1206, hsa-miR-1208, hsa-miR-122-3p,
hsa-miR-122-5p, hsa-miR-1224-3p, hsa-miR-1224-5p, hsa-miR-1236-3p, hsa-miR-1237-3p, hsa-miR-1238-3p, hsa-miR-124-3p, hsa-miR-1243, hsa-miR-1245a, hsa-miR-1245b-3p, hsa-miR-1247-3p, hsa-miR-1247-5p, hsa-miR-1248, hsa-miR-1249-3p, hsa-miR-1249-5p, hsa-miR-1253, hsa-miR-1256, hsa-miR-125a-3p, hsa-miR-125a-5p, hsa-miR-125b-5p, hsa-miR-126-3p, hsa-miR-1260a, hsa-miR-1260b, hsa-miR-1266-3p, hsa-miR-127-5p,
hsa-miR-1273h-5p, hsa-miR-1277-5p, hsa-miR-1279, hsa-miR-128-3p, hsa-miR-1281, hsa-miR-1284, hsa-miR-1285-5p, hsa-miR-1288-5p, hsa-miR-1289, hsa-miR-129-5p, hsa-miR-1293, hsa-miR-1294, hsa-miR-1298-3p, hsa-miR-1298-5p, hsa-miR-1304-3p, hsa-miR-1307-3p, hsa-miR-130a-3p, hsa-miR-130a-5p, hsa-miR-130b-3p, hsa-miR-130b-5p, hsa-miR-1321, hsa-miR-1324, hsa-miR-133b, hsa-miR-134-5p, hsa-miR-136-5p,
hsa-miR-137-3p, hsa-miR-138-2-3p, hsa-miR-139-3p, hsa-miR-139-5p, hsa-miR-142-5p, hsa-miR-143-3p, hsa-miR-145-3p, hsa-miR-1468-3p, hsa-miR-146a-3p, hsa-miR-146a-5p, hsa-miR-1470, hsa-miR-147a, hsa-miR-148a-5p, hsa-miR-148b-3p, hsa-miR-149-3p, hsa-miR-150-3p, hsa-miR-150-5p, hsa-miR-153-5p, hsa-miR-155-3p, hsa-miR-155-5p, hsa-miR-15a-5p, hsa-miR-15b-5p, hsa-miR-16-5p, hsa-miR-17-3p, hsa-miR-17-5p,
hsa-miR-181a-5p, hsa-miR-181b-2-3p, hsa-miR-181b-3p, hsa-miR-181b-5p, hsa-miR-1827, hsa-miR-183-5p, hsa-miR-185-5p, hsa-miR-186-5p, hsa-miR-188-3p, hsa-miR-188-5p, hsa-miR-18a-3p, hsa-miR-18a-5p, hsa-miR-190a-3p, hsa-miR-1913, hsa-miR-1914-3p, hsa-miR-192-5p, hsa-miR-193b-5p, hsa-miR-194-3p, hsa-miR-195-5p, hsa-miR-1976, hsa-miR-199a-5p, hsa-miR-19a-5p, hsa-miR-19b-1-5p, hsa-miR-19b-2-5p, hsa-miR-200b-3p,
hsa-miR-200c-3p, hsa-miR-202-3p, hsa-miR-203a-3p, hsa-miR-204-5p, hsa-miR-205-3p, hsa-miR-205-5p, hsa-miR-2053, hsa-miR-20a-5p, hsa-miR-20b-3p, hsa-miR-20b-5p, hsa-miR-210-3p, hsa-miR-211-5p, hsa-miR-2113, hsa-miR-2115-5p, hsa-miR-2116-5p, hsa-miR-2117, hsa-miR-215-5p, hsa-miR-217-5p, hsa-miR-218-5p, hsa-miR-219a-5p, hsa-miR-22-5p, hsa-miR-221-3p, hsa-miR-222-3p, hsa-miR-223-3p, hsa-miR-224-5p,
hsa-miR-2276-3p, hsa-miR-2276-5p, hsa-miR-2355-5p, hsa-miR-23a-3p, hsa-miR-23b-3p, hsa-miR-23c, hsa-miR-24-3p, hsa-miR-2467-3p, hsa-miR-2467-5p, hsa-miR-25-3p, hsa-miR-25-5p, hsa-miR-26b-3p, hsa-miR-26b-5p, hsa-miR-296-3p, hsa-miR-298, hsa-miR-301a-3p, hsa-miR-301b-3p, hsa-miR-302a-3p, hsa-miR-302b-3p, hsa-miR-302b-5p, hsa-miR-302c-3p, hsa-miR-302c-5p, hsa-miR-302d-3p, hsa-miR-302d-5p, hsa-miR-302e,
hsa-miR-3065-5p, hsa-miR-3074-5p, hsa-miR-30b-3p, hsa-miR-31-5p, hsa-miR-3118, hsa-miR-3120-5p, hsa-miR-3121-3p, hsa-miR-3121-5p, hsa-miR-3124-3p, hsa-miR-3126-5p, hsa-miR-3127-3p, hsa-miR-3133, hsa-miR-3135b, hsa-miR-3137, hsa-miR-3140-5p, hsa-miR-3143, hsa-miR-3144-5p, hsa-miR-3154, hsa-miR-3156-3p, hsa-miR-3158-5p, hsa-miR-3160-3p, hsa-miR-3161, hsa-miR-3163, hsa-miR-3168, hsa-miR-3170,
hsa-miR-3175, hsa-miR-3179, hsa-miR-3180-5p, hsa-miR-3182, hsa-miR-3183, hsa-miR-3185, hsa-miR-3188, hsa-miR-3190-5p, hsa-miR-3191-3p, hsa-miR-3191-5p, hsa-miR-3192-3p, hsa-miR-3192-5p, hsa-miR-3194-5p, hsa-miR-3198, hsa-miR-3199, hsa-miR-32-3p, hsa-miR-3202, hsa-miR-323a-3p, hsa-miR-324-3p, hsa-miR-328-3p, hsa-miR-329-3p, hsa-miR-329-5p, hsa-miR-331-3p, hsa-miR-335-3p, hsa-miR-335-5p,
hsa-miR-338-3p, hsa-miR-338-5p, hsa-miR-339-5p, hsa-miR-33a-5p, hsa-miR-33b-5p, hsa-miR-340-5p, hsa-miR-342-5p, hsa-miR-345-3p, hsa-miR-346, hsa-miR-34a-5p, hsa-miR-34b-3p, hsa-miR-34c-5p, hsa-miR-3529-3p, hsa-miR-3529-5p, hsa-miR-3606-3p, hsa-miR-361-3p, hsa-miR-3611, hsa-miR-3614-5p, hsa-miR-3616-5p, hsa-miR-362-3p, hsa-miR-363-5p, hsa-miR-3652, hsa-miR-3654, hsa-miR-365a-5p, hsa-miR-365b-5p,
hsa-miR-3664-3p, hsa-miR-3666, hsa-miR-3672, hsa-miR-3674, hsa-miR-3680-3p, hsa-miR-3682-5p, hsa-miR-3685, hsa-miR-3686, hsa-miR-3689a-3p, hsa-miR-3689a-5p, hsa-miR-3689b-3p, hsa-miR-3689b-5p, hsa-miR-3689c, hsa-miR-3689d, hsa-miR-3689e, hsa-miR-3689f, hsa-miR-369-3p, hsa-miR-3691-3p, hsa-miR-3692-3p, hsa-miR-371a-5p, hsa-miR-371b-5p, hsa-miR-372-3p, hsa-miR-372-5p, hsa-miR-373-3p, hsa-miR-373-5p,
hsa-miR-376c-3p, hsa-miR-377-5p, hsa-miR-378a-5p, hsa-miR-379-5p, hsa-miR-383-3p, hsa-miR-383-5p, hsa-miR-384, hsa-miR-3909, hsa-miR-3911, hsa-miR-3915, hsa-miR-3919, hsa-miR-3922-5p, hsa-miR-3927-3p, hsa-miR-3928-3p, hsa-miR-3928-5p, hsa-miR-3929, hsa-miR-3934-5p, hsa-miR-3936, hsa-miR-3942-3p, hsa-miR-3973, hsa-miR-3975, hsa-miR-3977, hsa-miR-3978, hsa-miR-410-3p, hsa-miR-421,
hsa-miR-423-5p, hsa-miR-424-5p, hsa-miR-425-3p, hsa-miR-425-5p, hsa-miR-4252, hsa-miR-4261, hsa-miR-4269, hsa-miR-4276, hsa-miR-4277, hsa-miR-4279, hsa-miR-4284, hsa-miR-4287, hsa-miR-4288, hsa-miR-429, hsa-miR-4294, hsa-miR-4295, hsa-miR-4307, hsa-miR-4309, hsa-miR-4311, hsa-miR-4315, hsa-miR-4316, hsa-miR-4324, hsa-miR-4328, hsa-miR-433-3p, hsa-miR-4330,
hsa-miR-4418, hsa-miR-4420, hsa-miR-4421, hsa-miR-4422, hsa-miR-4426, hsa-miR-4427, hsa-miR-4428, hsa-miR-4430, hsa-miR-4434, hsa-miR-4436b-5p, hsa-miR-4438, hsa-miR-4445-5p, hsa-miR-4446-5p, hsa-miR-4450, hsa-miR-4452, hsa-miR-4458, hsa-miR-4469, hsa-miR-4476, hsa-miR-4477a, hsa-miR-4478, hsa-miR-4481, hsa-miR-4482-3p, hsa-miR-4483, hsa-miR-4487, hsa-miR-4493,
hsa-miR-449a, hsa-miR-449b-5p, hsa-miR-4500, hsa-miR-4502, hsa-miR-4504, hsa-miR-450b-5p, hsa-miR-4510, hsa-miR-4516, hsa-miR-451b, hsa-miR-4522, hsa-miR-4524b-3p, hsa-miR-4527, hsa-miR-4533, hsa-miR-4534, hsa-miR-4537, hsa-miR-4539, hsa-miR-454-3p, hsa-miR-454-5p, hsa-miR-455-3p, hsa-miR-4635, hsa-miR-4638-5p, hsa-miR-4639-5p, hsa-miR-4643, hsa-miR-4647, hsa-miR-4648,
hsa-miR-4649-3p, hsa-miR-4651, hsa-miR-4652-3p, hsa-miR-4652-5p, hsa-miR-4653-3p, hsa-miR-4659a-5p, hsa-miR-4659b-5p, hsa-miR-466, hsa-miR-4662b, hsa-miR-4664-5p, hsa-miR-4666a-3p, hsa-miR-4667-3p, hsa-miR-4667-5p, hsa-miR-4668-3p, hsa-miR-4668-5p, hsa-miR-4670-5p, hsa-miR-4676-5p, hsa-miR-4677-3p, hsa-miR-4677-5p, hsa-miR-4680-3p, hsa-miR-4680-5p, hsa-miR-4684-5p, hsa-miR-4685-3p, hsa-miR-4689, hsa-miR-4691-5p,
hsa-miR-4693-3p, hsa-miR-4697-3p, hsa-miR-4700-3p, hsa-miR-4700-5p, hsa-miR-4701-5p, hsa-miR-4703-3p, hsa-miR-4707-3p, hsa-miR-4708-5p, hsa-miR-4709-5p, hsa-miR-4710, hsa-miR-4716-3p, hsa-miR-4716-5p, hsa-miR-4717-3p, hsa-miR-4722-5p, hsa-miR-4723-3p, hsa-miR-4723-5p, hsa-miR-4725-5p, hsa-miR-4727-5p, hsa-miR-4728-3p, hsa-miR-4728-5p, hsa-miR-4732-3p, hsa-miR-4732-5p, hsa-miR-4739, hsa-miR-4742-3p, hsa-miR-4743-3p,
hsa-miR-4745-5p, hsa-miR-4749-3p, hsa-miR-4751, hsa-miR-4753-3p, hsa-miR-4755-3p, hsa-miR-4755-5p, hsa-miR-4756-3p, hsa-miR-4756-5p, hsa-miR-4757-5p, hsa-miR-4762-3p, hsa-miR-4768-3p, hsa-miR-4768-5p, hsa-miR-4769-3p, hsa-miR-4770, hsa-miR-4775, hsa-miR-4776-3p, hsa-miR-4779, hsa-miR-4780, hsa-miR-4782-3p, hsa-miR-4789-3p, hsa-miR-4789-5p, hsa-miR-4790-5p, hsa-miR-4795-5p, hsa-miR-4802-3p, hsa-miR-483-3p,
hsa-miR-484, hsa-miR-485-3p, hsa-miR-485-5p, hsa-miR-488-3p, hsa-miR-490-3p, hsa-miR-491-5p, hsa-miR-493-5p, hsa-miR-494-3p, hsa-miR-494-5p, hsa-miR-497-5p, hsa-miR-499a-3p, hsa-miR-499b-3p, hsa-miR-5000-5p, hsa-miR-5001-3p, hsa-miR-5002-3p, hsa-miR-5004-5p, hsa-miR-5006-3p, hsa-miR-5006-5p, hsa-miR-5008-3p, hsa-miR-500b-3p, hsa-miR-5010-3p, hsa-miR-5011-5p, hsa-miR-504-3p, hsa-miR-504-5p, hsa-miR-506-3p,
hsa-miR-507, hsa-miR-508-3p, hsa-miR-5088-3p, hsa-miR-509-3-5p, hsa-miR-509-5p, hsa-miR-510-3p, hsa-miR-5100, hsa-miR-511-5p, hsa-miR-513a-3p, hsa-miR-513b-3p, hsa-miR-513c-3p, hsa-miR-513c-5p, hsa-miR-514b-5p, hsa-miR-515-5p, hsa-miR-516a-3p, hsa-miR-516b-3p, hsa-miR-516b-5p, hsa-miR-5186, hsa-miR-5188, hsa-miR-518a-3p, hsa-miR-5190, hsa-miR-5191, hsa-miR-5193, hsa-miR-5194, hsa-miR-5197-3p,
hsa-miR-5197-5p, hsa-miR-519d-3p, hsa-miR-519d-5p, hsa-miR-519e-5p, hsa-miR-520a-3p, hsa-miR-520a-5p, hsa-miR-520b-3p, hsa-miR-520c-3p, hsa-miR-520d-3p, hsa-miR-520d-5p, hsa-miR-520e-3p, hsa-miR-520f-3p, hsa-miR-520g-3p, hsa-miR-520h, hsa-miR-524-5p, hsa-miR-525-5p, hsa-miR-526b-3p, hsa-miR-532-3p, hsa-miR-532-5p, hsa-miR-539-3p, hsa-miR-542-3p, hsa-miR-544b, hsa-miR-548ac, hsa-miR-548aj-5p, hsa-miR-548at-5p,
hsa-miR-548au-3p, hsa-miR-548aw, hsa-miR-548b-3p, hsa-miR-548bb-3p, hsa-miR-548c-3p, hsa-miR-548d-3p, hsa-miR-548e-5p, hsa-miR-548f-5p, hsa-miR-548g-5p, hsa-miR-548h-3p, hsa-miR-548x-5p, hsa-miR-548z, hsa-miR-549a-3p, hsa-miR-552-5p, hsa-miR-557, hsa-miR-5579-3p, hsa-miR-558, hsa-miR-5580-3p, hsa-miR-5582-5p, hsa-miR-5583-3p, hsa-miR-5584-5p, hsa-miR-5589-3p, hsa-miR-5590-3p, hsa-miR-5590-5p, hsa-miR-561-3p,
hsa-miR-564, hsa-miR-5683, hsa-miR-569, hsa-miR-5692a, hsa-miR-5693, hsa-miR-5695, hsa-miR-5698, hsa-miR-5699-3p, hsa-miR-5703, hsa-miR-573, hsa-miR-575, hsa-miR-579-3p, hsa-miR-582-3p, hsa-miR-582-5p, hsa-miR-584-3p, hsa-miR-587, hsa-miR-588, hsa-miR-593-3p, hsa-miR-603, hsa-miR-605-3p, hsa-miR-605-5p, hsa-miR-607, hsa-miR-6074, hsa-miR-6079, hsa-miR-608,
hsa-miR-6086, hsa-miR-6088, hsa-miR-609, hsa-miR-6126, hsa-miR-6127, hsa-miR-6129, hsa-miR-6130, hsa-miR-6133, hsa-miR-6134, hsa-miR-616-5p, hsa-miR-618, hsa-miR-622, hsa-miR-623, hsa-miR-627-3p, hsa-miR-629-3p, hsa-miR-630, hsa-miR-632, hsa-miR-637, hsa-miR-640, hsa-miR-642a-5p, hsa-miR-644a, hsa-miR-648, hsa-miR-6499-3p, hsa-miR-6500-3p, hsa-miR-6503-5p,
hsa-miR-6505-5p, hsa-miR-6507-5p, hsa-miR-6509-3p, hsa-miR-651-3p, hsa-miR-6511a-3p, hsa-miR-6511b-3p, hsa-miR-6514-5p, hsa-miR-6515-3p, hsa-miR-6516-5p, hsa-miR-652-3p, hsa-miR-654-3p, hsa-miR-656-3p, hsa-miR-658, hsa-miR-659-3p, hsa-miR-660-3p, hsa-miR-663a, hsa-miR-664a-3p, hsa-miR-664b-3p, hsa-miR-665, hsa-miR-670-3p, hsa-miR-670-5p, hsa-miR-6715a-3p, hsa-miR-6715b-3p, hsa-miR-6715b-5p, hsa-miR-6717-5p,
hsa-miR-6726-3p, hsa-miR-6731-5p, hsa-miR-6732-3p, hsa-miR-6737-3p, hsa-miR-6737-5p, hsa-miR-6738-3p, hsa-miR-6738-5p, hsa-miR-6739-3p, hsa-miR-6740-3p, hsa-miR-6741-3p, hsa-miR-6742-5p, hsa-miR-6744-3p, hsa-miR-6745, hsa-miR-6746-5p, hsa-miR-6747-5p, hsa-miR-6748-5p, hsa-miR-6749-3p, hsa-miR-6750-5p, hsa-miR-6753-3p, hsa-miR-6756-3p, hsa-miR-6756-5p, hsa-miR-6758-5p, hsa-miR-6760-3p, hsa-miR-6760-5p, hsa-miR-6766-3p,
hsa-miR-6766-5p, hsa-miR-6767-3p, hsa-miR-6768-5p, hsa-miR-6769b-3p, hsa-miR-6770-5p, hsa-miR-6771-5p, hsa-miR-6777-3p, hsa-miR-6777-5p, hsa-miR-6778-3p, hsa-miR-6779-3p, hsa-miR-6779-5p, hsa-miR-6780a-3p, hsa-miR-6780a-5p, hsa-miR-6780b-3p, hsa-miR-6782-5p, hsa-miR-6785-5p, hsa-miR-6789-3p, hsa-miR-6790-3p, hsa-miR-6792-3p, hsa-miR-6793-3p, hsa-miR-6794-5p, hsa-miR-6797-5p, hsa-miR-6798-3p, hsa-miR-6799-5p, hsa-miR-6800-3p,
hsa-miR-6800-5p, hsa-miR-6806-3p, hsa-miR-6807-3p, hsa-miR-6807-5p, hsa-miR-6808-5p, hsa-miR-6810-5p, hsa-miR-6812-5p, hsa-miR-6814-5p, hsa-miR-6817-3p, hsa-miR-6817-5p, hsa-miR-6818-3p, hsa-miR-6818-5p, hsa-miR-6819-5p, hsa-miR-6821-3p, hsa-miR-6822-5p, hsa-miR-6825-5p, hsa-miR-6830-3p, hsa-miR-6831-5p, hsa-miR-6832-3p, hsa-miR-6832-5p, hsa-miR-6833-3p, hsa-miR-6835-3p, hsa-miR-6838-5p, hsa-miR-6840-3p, hsa-miR-6844,
hsa-miR-6845-3p, hsa-miR-6851-5p, hsa-miR-6852-3p, hsa-miR-6853-3p, hsa-miR-6854-5p, hsa-miR-6855-5p, hsa-miR-6856-5p, hsa-miR-6857-5p, hsa-miR-6858-3p, hsa-miR-6858-5p, hsa-miR-6864-3p, hsa-miR-6866-3p, hsa-miR-6867-3p, hsa-miR-6868-3p, hsa-miR-6870-5p, hsa-miR-6871-3p, hsa-miR-6871-5p, hsa-miR-6873-3p, hsa-miR-6873-5p, hsa-miR-6875-3p, hsa-miR-6875-5p, hsa-miR-6876-5p, hsa-miR-6878-3p, hsa-miR-6878-5p, hsa-miR-6879-3p,
hsa-miR-6880-3p, hsa-miR-6880-5p, hsa-miR-6881-3p, hsa-miR-6883-3p, hsa-miR-6883-5p, hsa-miR-6884-5p, hsa-miR-6885-3p, hsa-miR-6886-3p, hsa-miR-6888-3p, hsa-miR-6888-5p, hsa-miR-6889-3p, hsa-miR-6890-3p, hsa-miR-6890-5p, hsa-miR-6892-3p, hsa-miR-6893-5p, hsa-miR-6894-5p, hsa-miR-6895-3p, hsa-miR-7106-3p, hsa-miR-7106-5p, hsa-miR-7107-3p, hsa-miR-7110-3p, hsa-miR-7111-3p, hsa-miR-7111-5p, hsa-miR-7113-3p, hsa-miR-7151-5p,
hsa-miR-7152-5p, hsa-miR-7154-3p, hsa-miR-7154-5p, hsa-miR-7155-5p, hsa-miR-7157-3p, hsa-miR-7160-5p, hsa-miR-7162-5p, hsa-miR-744-3p, hsa-miR-744-5p, hsa-miR-759, hsa-miR-764, hsa-miR-765, hsa-miR-766-5p, hsa-miR-767-3p, hsa-miR-7843-3p, hsa-miR-7847-3p, hsa-miR-7851-3p, hsa-miR-8052, hsa-miR-8053, hsa-miR-8055, hsa-miR-8060, hsa-miR-8063, hsa-miR-8065, hsa-miR-8068, hsa-miR-8070,
hsa-miR-8075, hsa-miR-8078, hsa-miR-8079, hsa-miR-8082, hsa-miR-8084, hsa-miR-8085, hsa-miR-8089, hsa-miR-8485, hsa-miR-873-5p, hsa-miR-877-3p, hsa-miR-9-3p, hsa-miR-9-5p, hsa-miR-92a-2-5p, hsa-miR-92a-3p, hsa-miR-93-5p, hsa-miR-940, hsa-miR-942-5p, hsa-miR-9500, hsa-miR-96-5p, hsa-miR-98-5p, hsa-miR-99a-5p
